Disease: polycythemia vera
Species: Rattus norvegicus
Database: Rat Genome Database disease ontology annotations
Description: A myeloproliferative neoplasm characterized by erythroid hyperplasia, myeloid leukocytosis, thrombocytosis, and splenomegaly.
Identifier: DOID:8997
Synonyms: ACQUIRED POLYCYTHEMIA VERA; chronic erythremia; erythremia; erythremias; Osler-Vaquez disease; Osler-Vaquez syndrome
Parent terms: is a primary polycythemia; is a leukemia; is a myeloproliferative neoplasm
Evidence codes: IMP mutant phenotype; ISO sequence orthology; ISS sequence or structural similarity

Genes annotated directly (10):
- Bcl2l1 (Bcl2-like 1): ISO PMID:9475763
- Cd36 (CD36 molecule): ISO PMID:8555064
- Elane (elastase, neutrophil expressed): IMP PMID:12186827; ISO PMID:18768782
- Epor (erythropoietin receptor): ISO PMID:9207443
- Gsr (glutathione-disulfide reductase): ISO PMID:8569275
- Gstm1 (glutathione S-transferase mu 1): susceptibility, ISO PMID:22018952
- Hba-a1 (hemoglobin alpha, adult chain 1): ISO from CTD PMID:1634355
- Hbb-b1 (hemoglobin, beta adult major chain): ISO from CTD PMID:5773089
- Hfe (homeostatic iron regulator): susceptibility, ISO PMID:19258483
- Jak2 (Janus kinase 2): ISO from OMIM; ISO from CTD PMID:15781101; ISO PMID:15781101; 1 more

Shown not to apply (1):
- Hfe : no association, ISO PMID:19258483
